Organism: Mus musculus
Source: Alliance of Genome Resources disease annotations
Evidence codes: IEA electronic annotation; TAS traceable author statement

Associated genes (21):
- Crb1 (crumbs family member 1, photoreceptor morphogenesis associated): implicated via orthology, IEA based on CRB1 (Hsa), crb (Dme)
- Gucy2d (guanylate cyclase 2d): implicated via orthology, IEA based on gucy2f (Dre)
- Prph2 (peripherin 2): implicated via orthology, IEA based on PRPH2 (Hsa)
- Cep290 (centrosomal protein 290): implicated via orthology, IEA based on cep290 (Dre)
- Rdh13 (retinol dehydrogenase 13 (all-trans and 9-cis)): implicated via orthology, IEA based on ENV9 (Sce)
- Kcnj13 (potassium inwardly-rectifying channel, subfamily J, member 13): implicated via orthology, IEA based on kcnj13 (Dre)
- Lca5: implicated via orthology, IEA based on lca5 (Dre)
- Wwox (WW domain-containing oxidoreductase): implicated via orthology, IEA based on ENV9 (Sce)
- Rdh12 (retinol dehydrogenase 12): implicated via orthology, IEA based on ENV9 (Sce)
- Dhrs13 (dehydrogenase/reductase 13): implicated via orthology, IEA based on ENV9 (Sce)
- Myo7a (myosin VIIA): implicated via orthology, IEA based on MYO7A (Hsa)
- Rdh11 (retinol dehydrogenase 11): implicated via orthology, IEA based on ENV9 (Sce)
- Rd3 (retinal degeneration 3): implicated via orthology, IEA based on RD3 (Hsa)
- Pals1 (protein associated with LIN7 1, MAGUK family member): implicated, TAS (Pals1<tm1Caw>) PMID:22398208
- Gucy2f (guanylate cyclase 2f): implicated via orthology, IEA based on gucy2f (Dre)
- Aipl1 (aryl hydrocarbon receptor-interacting protein-like 1): implicated via orthology, IEA based on AIPL1 (Hsa)
- Dhrsx (dehydrogenase/reductase X linked): implicated via orthology, IEA based on ENV9 (Sce)
- Rdh14 (retinol dehydrogenase 14 (all-trans and 9-cis)): implicated via orthology, IEA based on ENV9 (Sce)
- Crb2 (crumbs family member 2): implicated via orthology, IEA based on crb (Dme)
- Cct2 (chaperonin containing TCP1 subunit 2): implicated, TAS PMID:38830954 | implicated via orthology, IEA based on CCT2 (Sce)
- Iqcb1 (IQ calmodulin-binding motif containing 1): implicated, TAS (Iqcb1<tm1a(EUCOMM)Hmgu>) PMID:27328943 | implicated via orthology, IEA based on IQCB1 (Hsa)

Further genes annotated to more specific terms (19):
- Crx (cone-rod homeobox)
- Gdf6 (growth differentiation factor 6)
- Gucy2e (guanylate cyclase 2e)
- Ift54 (intraflagellar transport 54)
- Impdh1 (inosine monophosphate dehydrogenase 1)
- Lrat (lecithin-retinol acyltransferase (phosphatidylcholine-retinol-O-acyltransferase))
- Nmnat1 (nicotinamide nucleotide adenylyltransferase 1)
- Nphp1 (nephronophthisis 1 (juvenile) homolog (human))
- Nphp4 (nephronophthisis 4 (juvenile) homolog (human))
- Rom1 (rod outer segment membrane protein 1)
- Rpe65 (retinal pigment epithelium 65)
- Rpgrip1 (retinitis pigmentosa GTPase regulator interacting protein 1)
- Sdccag8 (serologically defined colon cancer antigen 8)
- Spata7 (spermatogenesis associated 7)
- Tmem218 (transmembrane protein 218)
- Tubb4b (tubulin, beta 4B class IVB)
- Tulp1 (TUB like protein 1)
- Usp45 (ubiquitin specific petidase 45)
- Wdr19 (WD repeat domain 19)

Disease: Leber congenital amaurosis
A retinal disease that is characterized by nystagmus, sluggish or no pupillary responses, and severe vision loss or blindness.
Identifier: DOID:14791
Synonyms: congenital amaurosis of retinal origin; congenital retinal blindness; dysgenesis neuroepithelialis retinae; hereditary epithelial dysplasia of retina; hereditary retinal aplasia; heredoretinopathia congenitalis
Parent terms: is a physical disorder; is a retinal disease; is a Hereditary Eye Diseases
Child terms with annotated genes: Senior-Loken syndrome (8); Leber congenital amaurosis 19 (1); Leber congenital amaurosis 9 (1); Leber congenital amaurosis 2 (1); Leber congenital amaurosis 1 (1); Leber congenital amaurosis 8 (2); Leber congenital amaurosis 12 (1); Leber congenital amaurosis 16 (1); Leber congenital amaurosis 14 (1); Leber congenital amaurosis 15 (1); Leber congenital amaurosis 5 (1); Leber congenital amaurosis 11 (1); Leber congenital amaurosis 17 (1); Leber congenital amaurosis 10 (1); Leber congenital amaurosis 6 (1); Leber congenital amaurosis 13 (1); Leber congenital amaurosis 3 (1); Leber congenital amaurosis 4 (1); Leber congenital amaurosis 7 (1); retinitis pigmentosa 7 (2); Leber congenital amaurosis with early-onset deafness (1); spondyloepiphyseal dysplasia, sensorineural hearing loss, intellectual developmental disorder, and Leber congenital amaurosis (1)
